microRNA set: UGGUUUA
Species: Sus scrofa
Database: miEAA, miRBase Seed family mature

microRNAs (1):
ssc-miR-299
